Organism: Homo sapiens
Source: singleCellBase
Tissue: Pituitary

Markers, PMID 33168897 (1):
NRA5A1

Cell type: Gonadotrophs, Pituitary
Papers: Transcriptome and methylome analysis reveals three cellular origins of pituitary tumors
